Organism: Xenopus tropicalis
Source: Gene Ontology annotations
Aspect: molecular function
Evidence codes: IBA biological aspect of ancestor; IEA electronic annotation; ISS sequence or structural similarity

Genes annotated directly (9):
- lamtor1 (late endosomal/lysosomal adaptor, MAPK and MTOR activator 1): contributes to, ISS; IBA
- lamtor2 (late endosomal/lysosomal adaptor, MAPK and MTOR activator 2): contributes to, ISS | enables, IEA
- lamtor3l (late endosomal/lysosomal adaptor, MAPK and MTOR activator 3 like): contributes to, ISS
- lamtor4 (late endosomal/lysosomal adaptor, MAPK and MTOR activator 4): contributes to, ISS; IBA
- lamtor5 (late endosomal/lysosomal adaptor, MAPK and MTOR activator 5): contributes to, ISS; IBA
- rasgef1a (RasGEF domain family member 1A): enables, IEA; ISS; IBA
- rasgef1b (RasGEF domain family member 1B): enables, IEA; ISS; IBA
- ric8a: enables, ISS; IEA
- sh3bp5l (SH3-binding domain protein 5 like): enables, ISS

Genes annotated directly: enables, IEA (38):
- itsn2 (intersectin 2)
- arhgef40
- arhgef3.2
- abr (ABR, RhoGEF and GTPase activating protein)
- plekhg4bl (pleckstrin homology and RhoGEF domain containing G4B like)
- LOC100496678 (rap1 GTPase-GDP dissociation stimulator 1)
- arhgef33
- c1h9orf72 (chromosome 1 C9orf72 homolog)
- eif2b4 (eukaryotic translation initiation factor 2B subunit delta)
- preb (prolactin regulatory element binding)
- dennd1b (DENN/MADD domain containing 1B)
- sh3bp5 (SH3-domain binding protein 5)
- arhgef3
- akap13 (A-kinase anchoring protein 13)
- arhgef39
- kalrn (kalirin RhoGEF kinase)
- plce1 (phospholipase C epsilon 1)
- itsn1 (intersectin 1)
- dennd3 (DENN/MADD domain containing 3)
- net1 (neuroepithelial cell transforming 1)
- rapgef2
- obscn (obscurin, cytoskeletal calmodulin and titin-interacting RhoGEF)
- pcp2 (Purkinje cell protein 2)
- dennd2a (DENN/MADD domain containing 2A)
- arhgef5l
- sh2d3c (SH2 domain containing 3C)
- LOC101731830 (breast cancer anti-estrogen resistance protein 3)
- arhgef49
- dennd1a (DENN domain containing 1A)
- ralgps2 (Ral GEF with PH domain and SH3 binding motif 2)
- dennd1c (DENN/MADD domain containing 1C)
- bcr (BCR, RhoGEF and GTPase activating protein)
- dennd2b (DENN domain containing 2B)
- trio
- rap1gds1 (RAP1, GTP-GDP dissociation stimulator 1)
- rapgef6
- plekhg4 (pleckstrin homology and RhoGEF domain containing G4)
- bcar3 (BCAR3, NSP family adaptor protein)

Genes annotated directly: enables, IEA; IBA (110):
als2, arfgef1, arfgef2, arfgef3, arhgef1, arhgef10, arhgef10l, arhgef11, arhgef12, arhgef16, arhgef17, arhgef18, arhgef19, arhgef2, arhgef25, arhgef26, arhgef28, arhgef37, arhgef38, arhgef4, arhgef6, arhgef7, arhgef9, cyth1, cyth2,
cyth3, cyth4, dennd4a, dennd4b, dennd4c, dennd5a, dennd5b, dennd6a, dennd6b, dnmbp, dock1, dock10, dock11, dock2, dock3, dock4, dock5, dock6, dock7, dock8, dock9, ect2, eif2b5, farp1, farp2,
fbxo8, fgd1, fgd3, fgd4, fgd5, fgd6, gapvd1, gbf1, iqsec1, iqsec2, iqsec3, kndc1, LOC100487948, LOC100498468, LOC101732885, mcf2, mcf2l, mcf2l2, ngef, plekhg1, plekhg2, plekhg3, plekhg5, plekhg7, prex1,
prex2, psd, psd3, psd4, rab3il1, rab3ip, rabgef1, rabif, ralgds, ralgps1, rapgef1, rapgef3, rapgef4, rapgef5, rapgefl1, rasgrf1, rasgrf2, rasgrp1, rasgrp2, rasgrp3, rasgrp4, rgl2, rgl3, ric8b, rin1,
rin2, rin3, sos1, sos2, spata13, tiam1, vav1, vav2, vav3, vps9d1

Genes annotated directly: contributes to, IBA (14):
ccz1b eif2b1 eif2b2 elmo1 elmo2 elmo3 hps1 hps4 LOC100485203 mon1a rmc1 trappc10 trappc3 trappc3l

Genes annotated directly: enables, IBA (22):
- ankrd27 (ankyrin repeat domain 27)
- arhgef15
- deptor (DEP domain containing MTOR interacting protein)
- deptorl (DEP domain containing MTOR interacting protein like)
- eef1b2 (eukaryotic translation elongation factor 1 beta 2)
- eef1d
- eif2b3 (eukaryotic translation initiation factor 2B subunit gamma)
- frmd7 (FERM domain containing 7)
- gal.2 (galanin prepropeptide, gene 2)
- greb1 (growth regulating estrogen receptor binding 1)
- herc1 (HECT and RLD domain containing E3 ubiquitin protein ligase family member 1)
- LOC100498550 (pleckstrin homology domain-containing family N member 1)
- LOC116412407
- madd (MAP-kinase activating death domain)
- mon2 (MON2 homolog, regulator of endosome-to-Golgi trafficking)
- rangrf (RAN guanine nucleotide release factor)
- rcc1 (regulator of chromosome condensation 1)
- rcc1l (RCC1 like)
- rpgr (retinitis pigmentosa GTPase regulator)
- sbf1 (SET binding factor 1)
- sbf2 (SET binding factor 2)
- sec61b (SEC61 translocon beta subunit)

GO term: guanyl-nucleotide exchange factor activity
Stimulates the exchange of GDP to GTP on a signaling GTPase, changing its conformation to its active form. Guanine nucleotide exchange factors (GEFs) act by stimulating the release of guanosine diphosphate (GDP) to allow binding of guanosine triphosphate (GTP), which is more abundant in the cell under normal cellular physiological conditions.
Identifier: GO:0005085
Synonyms: GDP-dissociation stimulator activity; GDS; GEF; guanyl-nucleotide release factor activity; guanyl-nucleotide releasing factor; Rho guanine nucleotide exchange factor
Parent terms: is a GTPase regulator activity
